Organism: Homo sapiens
Source: Harmonizome dataset GDSC Cell Line Gene Expression Profiles
Set type: cell line
Association: gene-cell line associations by differential expression of gene across cell lines
Measurement: gene expression by microarray

High expression (122):
ABHD10 PDP1 BBS10 KITLG MECR RNF141 CUTC ITPRID2 WNT16 MTAP NUDT3 CYB5B ARHGAP12 CLDND1 AP3S1 ACTR5 ATG12 HBE1 FRAS1 CPOX TAF12 AKAP12 GPD2 NTSR1 TNFSF18
PRKACB HTR7 USP46 METAP1 TSEN2 KIF18A TOMM22 XRCC4 PPP3CA VAV2 TIMM8A COQ7 STK39 PDCD11 MAGEB2 PDE4B SLC27A6 MTHFSD CWF19L1 EZR HS3ST1 MYL2 DCTN6 WNT10B TRIB1
ZDHHC6 IPO8 NDC1 NECTIN3 SDAD1 KLHL12 WDR12 PLA2G7 PTH PRMT5 KLRC4 DNAJA4 QSER1 LPAR3 PAFAH1B2 KLK7 PAQR5 EIF5A TAS2R8 ACACA GTF2F2 GLP1R TANK OR3A3 MOCS3
STN1 PURG RPAIN EML2 P2RY13 GJA3 AMFR ZFAND1 GNAI1 AUH OLA1 TULP2 THG1L RCC1 GJC1 ACSL5 PRDX3 ABCE1 TCF7L2 GABRD GNL3 SMU1 HOXB8 TAF1D MDM4
FHIT SLC25A28 LTA4H TTC19 ZNF286A RPF1 MYO15A ACADSB HMGCR ABCC2 HNRNPC POLR3G PPARA SEC23IP GLUD2 DLAT ANGPTL3 RPP38 NOL11 KLRC3 PIGL KIAA0040

Low expression (133):
ATL2, RPS6KB2, H3C4, ZNF419, METTL9, MSH3, RRAGC, SLC25A44, BRD4, SUMO3, TRIM31, IGLJ3, CYP7B1, KAT6A, ZFYVE26, TAOK1, CADM1, COMMD9, USP47, TNPO1, MARCHF1, TFPT, LPA, TUG1, SMAP1,
NCOR1, TGFBRAP1, ZNF432, ADGRF5, LRRTM2, GBP1, IL1RAPL2, TSSC4, KLF1, PURA, BMP2, GPATCH3, ARFGAP1, CROT, SNX9, TOGARAM1, PKNOX2, CXCL13, CCL16, NAALAD2, ELMO2, EP300, SLC5A3, TRPV6, ARR3,
CLCN7, PACS1, PBXIP1, KRT17, RAG2, ARMCX1, SCAND1, EMC3, VEGFC, ASB8, GFOD3P, TM6SF1, LY6G6C, TSPOAP1, SLC9A1, CBR3, BGLAP, SCCPDH, CD34, TIMM17B, H4C4, LEPROT, ZNF282, PLAG1, MRPL28,
ZNF140, SMPD1, RAB32, SLC18A1, PENK, TFE3, NRCAM, ROBO2, LRRN3, ICAM4, ZNF446, TXNL4B, MAP2K6, PKNOX1, SNRPN, KCNMB3, APC2, FOSL2, SPHK2, LGALS4, PHKG2, YIF1A, KCNN2, LRRC19, SLC14A2,
PIK3CG, ATP6V0D1, CBR1, DMD, GRIA4, IL1A, TRPC5, CDADC1, H2BC4, CMKLR2, RPAP1, CDC42SE2, MCM3AP-AS1, SMARCC2, MIP, SPTAN1, DNAJC13, NCALD, LRP1, KBTBD11, SEMA3D, MED15, IGHM, ZNF223, ITGBL1,
KDM8, YWHAB, PTPRCAP, FCER1A, HPSE2, PCSK7, ALB, SCNM1

Gene list: HCT-116
Human colon colorectal carcinoma cell line from a male organism. Human colon carcinoma cell line; established from the primary colon carcinoma of an adult man. (BRENDA Tissue and Enzyme Source Ontology, BTO_0001109)
